abnormal malleus manubrium morphology
Mus musculus, Mouse Genome Informatics, Mammalian Phenotype annotations of single-gene genotypes

any structural anomaly in the handle of the malleus, which extends downward, inward, and backward from the neck of the malleus and is embedded throughout its length in the tympanic membrane

Identifier: MP:0008374
Synonyms: abnormal handle of malleus morphology; abnormal malleal manubrium morphology; abnormal malleus handle morphology; abnormal manubrium mallei morphology; abnormal manubrium of malleus morphology
Parent terms: is a abnormal malleus morphology
Child terms with annotated genes: small malleus manubrium (3); absent malleus manubrium (2)

Genes whose perturbation gives this phenotype (5):
- Chd7 (chromodomain helicase DNA binding protein 7): Chd7<Looper>/Chd7<+> PMID:24840056
- Gas1 (growth arrest specific 1): Gas1<tm1Fan>/Gas1<tm1Fan> PMID:17525797
- Kl (klotho): Kl<ecalc1>/Kl<ecalc1> PMID:25860694
- Lpy: Lpy/Lpy<+> PMID:20057387
- Prrx1 (paired related homeobox 1): Prrx1<tm1Tex>/Prrx1<tm1Tex> PMID:7758948

Further genes annotated to more specific terms (3):
- Far (first arch)
- Gsc (goosecoid homeobox)
- Tshz1 (teashirt zinc finger family member 1)
